Set: CHiP SIN3A-21632747
Species: Mus musculus
Database: Enrichr library ESCAPE
Study: PMID:21632747
Set type: gene sets from embryonic stem cell studies: binding targets, perturbation responses, interactions and screen hits
Resource: http://www.maayanlab.net/ESCAPE/

Genes (1182):
Impact, Slc2a8, Epg5, Adck2, Fbxl16, Ier2, BC005624, Gins3, Pusl1, Alg3, Hgs, Fen1, Scaf11, Manf, Slc29a4, Dennd2b, Bicdl1, Faap24, 41163, Mcrip2, Pold3, Zfp113, Cep89, Fn1, Slc61a1,
Dpp3, Arhgef7, Mir1942, Gmfb, Zfp324, Poc5, Cmtm3, Fzd5, Ralbp1, Dis3, Aacs, Vrk3, Pim1, 2610028E06Rik, Pdgfb, Rtn2, Cacng2, Snx1, Zmynd12, Fbf1, Rgs20, Cenpt, Kxd1, Gipc1, Mau2,
Vmac, Ddx27, Elovl6, Polr3g, Insl3, Hk1, Rabl2, Tmem208, Nacc1, Bcdin3d, Osbpl9, Dnaaf4, Kidins220, Jph4, Lrriq1, Gabpb2, Tmed5, Trim33, H2-D1, Frey1, Fbxl18, Ccar2, Barhl1, Yif1a, Txnip,
Ddx28, Sbf2, Dync2li1, Ccno, Josd2, Tfip11, Kdsr, Slc45a3, Isyna1, Lima1, Sipa1, Cep70, Usp38, Wdr18, Pdpk1, Aktip, 40976, Clns1a, Kmt5a, Klf16, Otud4, BB283400, Nelfe, Crtc1, Ago1,
Efhb, Ncam1, Jtb, Tom1, Eml2, Stard10, Vangl1, Sema4b, Ppp1r21, Niban3, Dvl2, Dnal1, Fam161b, Golga5, Hgh1, Kcns2, Tctn1, Utp11, Ankfy1, Btbd19, Snx15, Tex14, Xpnpep1, Mrpl52, Spice1,
Aplf, Trmt112, Vpreb3, Irf2bpl, Hmox1, Smyd5, Tmem221, Nptx1, BC057022, Asnsd1, Atm, Myo1g, Zfp398, Mks1, Otub1, Ttc12, Csrp1, Gabarapl2, Tcf20, Pclo, Fars2, Zmynd10, Stat5a, Sod2, Abhd8,
Cbarp, Myo9a, Srp19, Mvd, Mir1966, Cast, Scrt1, Wdr90, Nlrc5, Snrpg, Cltc, Zfp532, Phf21b, Crebrf, Cfap61, Slc38a1, Crip2, Ctdsp1, Cdc50a, Unc13a, Begain, Zdhhc22, Psmb10, Trib3, Nfu1,
Sox18, Sec23a, Tmem126a, BC031353, Ssh2, Usf1, Icam1, Ptp4a2, Recql5, Nagk, Gabarap, Tmem145, Pofut2, Ankzf1, Zfp708, Ldhb, Zc3h8, Bst2, Hipk1, Cndp2, Ppp1r15b, Rrm1, Imp3, Bax, Tmem186,
Dennd5b, Kcnc3, Chtf18, Celf4, 1110034A24RIK, Disp2, Ndufaf3, Pcyt1a, Slc38a7, Adgrf3, Ulk3, Glo1, Vcpip1, Mnt, Lats2, Gnptg, Zdhhc20, 40979, Slc37a1, Disp3, Mmaa, Pex3, Slc18a1, 9530068E07Rik, Mt1,
Selplg, Get1, Dhx8, Adgre5, Spry2, Apmap, Hexb, Klhl7, Afdn, Cmtm4, Gbf1, Hps3, Trim23, Apon, Lss, Stk16, Rab28, 1600012H06Rik, Sdhc, Tsnaxip1, Vps33a, Bbof1, Mrpl45, Zfyve1, Asic3,
Rps6ka1, Cdkl2, Zfp689, Patl1, Noc3l, Lrrc61, Ccdc13, Man2a2, Hook2, Mapk11, Etfb, Liph, Thap3, Sec61a1, Ccne1, Wfs1, Arhgap39, Chtf8, Rhbdl3, Ptdss2, Tspan4, Ttc21a, Snx30, Naip2, Smim5,
Rest, Snap29, Mok, Srebf1, Igsf21, Farsb, Junb, Ier3, Efnb3, Fcho1, Ccdc30, Ap2m1, Rab34, Clcn3, Adgrl1, Gli1, Cdk11b, Vps18, Heatr3, Mtcl3, Abr, Akap8l, Tbc1d19, Mtnap1, Traf5,
Fam98a, Rab3gap1, Fbxw9, Celsr3, Rpl17, Iqsec3, Otulin, Zfp930, Nr4a1, Zfp319, Drc5, Ypel2, Wdr48, Tha1, Lgals3, Vkorc1, Nars2, Lyst, Srm, Zbtb7b, Pds5b, Kctd9, Nek2, Spire2, Nup133,
Angptl4, Imp4, Pnma1, Scd1, Gad2, Lsm10, Iars1, Tmem126b, Mir124a-1, Saxo6, Zbtb22, Slc39a6, Jund, Ap3d1, Homer3, Rex1bd, Lonp2, Mir190a, Pisd, Cirbp, Slc47a1, Catsper2, Cfap298, Snx8, Sap130,
2310001K24Rik, Mvb12a, Gpatch4, Zfp688, Parp3, Ero1a, Hsbp1, Heatr5b, Rab6a, Pgpep1, Sh3pxd2a, Rbl2, Chd9, G2e3, Smim17, BC024479, Cplx1, Haus5, Ap4e1, Aaas, Lrtm2, Slc22a29, Mir1199, Cog4, Arhgef37,
Gm6607, Olfml2a, Nup188, Cdc42bpb, Ift88, Slc75a1, Pdgfc, Naa40, B3gnt7, Sass6, Prim2, Csnk2a1, Psmb2, Taf8, Map4k4, Mir598, Nfe2l1, Nudt2, Stmn1, Ippk, Pfn2, Acd, Mir132, Spcs1, Slc25a42,
Fcgr1, Sec62, Ptprn2, Fbxl12, Bbc3, Rnaseh2a, Npdc1, Npas4, Ccdc180, Mtf1, Gspt1, Nynrin, Ptrh1, Nadk, Polh, Madd, Mir23a, Lamc1, Ift122, Zfp566, Ndst1, Ccdc34, Ppm1d, Ankhd1, Kcnq2,
Ppp1r16a, Fkbp15, Mkrn1, Mpv17, Letm2, Tcta, Nubp2, Mir762, Arhgef1, Ckap2l, Oas1d, Rad50, Rin1, Arrdc2, Cbx8, Prrc2b, Lrp4, Scn3b, Emc7, Timm10, A630066F11Rik, Hmces, Exosc7, Helz, Chlsn,
Zdhhc1, Npm3, BC055111, Fbxl20, Stxbp5l, Mfsd11, Comt, Fbl, Ina, Ccdc124, Tyro3, Mycn, Pgam2, Qtrt1, Bad, Selenos, Trim66, Prmt2, Rmrp, Otud3, Ramp2, Eef2k, Nav1, Ddit3, Trappc9,
Taf1b, Nop2, Kcnh4, Cfap20, Fam98c, Nup93, Hydin, Mapk8ip2, Kmt2c, Pacsin1, Ckmt1, Exoc3, Snip1, Cherp, Ttll9, Ctu2, Acer2, Srrm4, Cggbp1, Klf1, Ccdc92b, Trim27, Ocel1, Sema3f, Slc22a12,
Ccdc91, Glra1, Ppp4r3b, Zfp992, Eaf2, Nek11, Bcl2l13, 4930404I05Rik, Taf12, Eid2, Msmo1, Cyp2t4, Fosl1, Def6, Abcc10, Armh3, Osbp, Sptlc1, Rims2, Tk1, Gprin1, Chgb, Gdf15, Pcsk4, Prdx1,
Dubr, Ctnnal1, Glrx, Mga, Tmem216, Dync1li2, Rell2, Rnf185, Hcn2, Mtg1, Arhgap42, Habp4, Ppil3, Itfg1, Sdf2l1, Coa5, Endov, Msto1, Morn1, 1700030J22Rik, Mir1956, Mdk, Cmtr1, Erich1, Ankrd12,
Stmn3, Txn2, Tfb2m, Wdr4, Thoc1, Aplp1, Rabac1, Timm22, Tmem69, Kif9, Rwdd1, Tmem131l, Supt5, Elmod2, Pcnt, Gpr107, Tfeb, Pigv, Cript, Cystm1, Unc5a, Gm3336, Pias4, Hspbap1, Ap4s1,
Rab39a, Rrp12, Nova2, Cfap184, Nr4a3, Poc1a, Cacng3, Aldoa, Tfam, Ano9, Slc35f4, Anxa7, Chtop, Coq5, Atosb, Swsap1, Abcc4, Grn, AI467606, Ctnnbl1, Ftl1, BC048403, Clpp, Polr1g, Plet1,
BC030867, Fbrsl1, Srr, Neurod4, Cyb5d2, Zfp598, Hinfp, Tbc1d17, Ptger1, Nme1, Pdp1, Rtel1, Fahd1, Pgghg, Mllt11, Trp53inp1, Ttk, Dusp18, Get4, Clip2, Sgf29, Stat1, Riox2, Gal3st1, Pigyl,
Cog7, Axl, Armc7, Fuz, Cngb1, Map4k5, Hmgcl, Cbfb, Asphd1, Prkaca, Hps5, Dync2i2, Golga1, Ctif, Skor1, 1810055G02Rik, Cib1, Coxfa4l2, Rpp40, Ogg1, Smad7, Pkm, B3galt6, Mydgf, Isoc2b,
Dock4, Scg3, Pura, Pex16, Numa1, Atp4a, Dph1, Ssh3, Afg2a, Ap3m2, Pask, Hapln4, Zfp938, Slc39a3, Ppargc1b, Ddx55, Ankrd6, Pik3ip1, Ccnc, Acap3, Chrnb2, Inppl1, Sacs, Ell, Gpn2,
E2f8, B3gnt2, Taf10, Mir709, Sema5b, Mapre2, Tbc1d22a, Mrnip, Actr6, Tas1r3, Diablo, Dnajc16, Nucleolin, Pdxk-ps, Maz, Eif4a3, Ak8, Pigk, Alms1, Ccnb2, Ankrd35, Calu, Cds1, Pgls, Gpatch1,
Golga7b, 2210408I21Rik, Txndc16, Ube2q1, Ppcs, Zfp706, Nagpa, E2f2, Cog2, Washc2, 41159, Agtrap, Prmt1, Dtl, Ifi30, Fam163b, Pak4, Cpeb4, Cip2a, Ptk7, Kmt2a, Spred2, Rab8a, Itm2b, Maff,
Cox14, Gtf2h3, Vcpkmt, Cbr4, Klc2, Hmgn2, Ubn2, Zhx1, Map1b, Cbx3, Zfp110, Sntg1, Crnde, Mast3, Mir3065, Dgcr8, Slc43a2, Pkp4, Rnf150, Spout1, Wdr31, Mecr, Ddx39b, Eefsec, Scfd2,
Pard6a, Foxj1, Ahnak, Mc3r, Slc10a7, BC068157, Tubb6, Zfp961, Dnaja2, Mnat1, Ube2n, Ube3c, Ttc3, Gnpnat1, Chaf1b, Nppb, Cabp1, Gins2, Fosb, Zbtb7a, Pigg, Rps18, Tubb3, Alad, Fam161a,
Haspin, Btbd7, Atp5mf, Vps53, Cfap69, Luc7l, BC026590, Best2, C2cd5, Insm2, Dlgap4, Metap1d, Pafah1b3, Mynn, Rps27rt, Acaca, Arpc1b, Tmem203, Ubxn10, Tent4a, Chmp4b, Lrrc59, Atp6v0d1, Idh2, Gatad2a,
Rspry1, Slc5a5, Lsm1, Mipep, Atraid, Cyld, Cdca2, Tex261, Colgalt1, Mmp24, Arhgap33, Ccl17, Syt7, Neurod1, Herc1, Bbs2, Lin28a, Edem2, Cox7a1, Rpgrip1, Zer1, Kcnk9, Dcps, Dnai7, Fhod1,
Ywhaz, Prkab2, Pfkfb3, Tbc1d14, Cspp1, Kat2b, Bhlhe23, Ccng2, Nob1, Izumo4, Gstt2, Asb1, Zfand2a, Ddx39a, Cmss1, Vgf, Lpcat4, Kif2c, Tmem121, Rab3a, B9d1, Sult4a1, Foxh1, Gpr158, Gtf2e2,
Tgif1, D130017N08Rik, Lbr, Tnfrsf19, Vps35, Zfpl1, Cpe, Rmdn3, Elfn2, Chga, Lactb, Uspl1, Kcnh2, Tmem107, Efcab6, Mdc1, Man2b2, Zfp213, Hebp2, Prss27, Ap3b2, Mir9-1, Mark3, Ano8, Cyb5b,
Smpd3, Klf2, Ptges2, Ppp2r2b, Fem1a, Ammecr1l, Rabep2, Nfix, Armc5, Ccdc63, Gatd3a, Hspa8, Matcap1, Cplx3, Smu1, Cpap, Sir2l1, Golgb1, Usp2, Tmem43, Ssna1, Sap30, Rpusd2, Atxn7l2, Dhx15,
Usf2, Zfp975, Bptf, Zfp628, Nr1d1, Rbks, Scd2, G6B, Qrich1, Tut1, Hebp1, Shfl, Lrrc24, Noa1, Garin5a, Mkln1, Anapc10, Npepl1, Ankle1, Dhx33, Nek4, Ydjc, Ebna1bp2, BC048644, BC002163,
Pex14, Uso1, Shkbp1, Fhad1, Zfp367, Vstm2l, Med11, Ciao2b, Baz1b, Eno4, C530005A16Rik, Ndufv1, Fam110a, Cdk12, Tmcc1, Timm29, Zfp809, Wdr45b, Yars1, Zfp346, Fbrs, Rrn3, Spred3, D8Ertd738e, Dedd2,
Sec14l1, Zfp81, Ap5z1, Rfx1, Icam5, Slain2, Sipa1l3, Mars2, Gapdh, Agpat5, Rhcg, Ss18l1, Dennd4b, Tcp11, Ccin, Pex19, Ttf1, Aldh2, Ino80, Ttc39b, 9430015G10Rik, Bop1, Nsun3, AA388235, Gpr137b-ps,
Dpf1, Afmid, Grm2, Rfc3, Abhd6, Pum3, Micu1, Ctxn2, Usp4, Tmem115, Lsg1, Lag3, Ca4, Armc3, Ahi1, Gar1, Tcl1, Trappc4, Hnrnph3, Sf3b2, Mbd6, Dolpp1, Pgm2l1, Dynlrb2, Trpm3,
Ccdc57, Ski, Ssbp4, Use1, Isca2, Ift52, Arf3, Slc25a16, Pcdhb1, Arpc2, Ntsr2, Fadd, Arc, Castor1, Prkdc, Snap25, Map3k10, Zfp661, Rad51, Ptch1, Zrsr2-ps1, Lhx2, Osbpl7, Rnf14, Dlgap3,
Ogfod2, Nrxn2, Kmt5b, Epop, Morn4, Mrm3, Manba, Abcf1, Rbm39, Cd302, Rrm2, Tm9sf3, Orc1, Itsn2, Nrp2, Odf2, Svop, 4930579K19Rik, Ehd1, Snord37, Myo9b, Arrdc1, Txndc17, Cacna1a, Taf5,
Ucn, Sphk2, Mir1192, Mterf2, Slc12a9, Aopep, Hadhb, Btbd9, Trmt61a, Smarca5, Pecr, Xkr7, Myadml2, Sugp1, Smim7, LTO1, Phkg1, Depdc1b, Grb2, Zfp12, Zfp949, Cacna1b, Appl1, Cfap263, Mpp2,
Ints4, Ralgapb, Hnrnpf, Chchd2l2, Tusc2, Phaf1, Spata6, 40972, Fbxo2, Ddx51, Gcc1, Ccpg1, Galk1, Amdhd2, Mt2, Pdcd11, Insig1, Tspyl1, Notch2, Med26, Cstad, Polr1c, Ciapin1, AI846148, B3gnt9,
Ctsl, Mir181c, Phyhipl, Rph3a, Rplp0, Igsf9, Csrp2, Gale, Mien1, Pierce1, Usp22, Zfp768, Keap1, Gcsh, 2210016L21Rik, Lrba, Prorp, Mir7b, Kmt2e, Tbkbp1, Pak1ip1, Sigmar1, Cfdp1, Hoxc13, Slc35h1,
Ddit4, Mblac2, Zbtb40, Commd1, Lztfl1, Hes3, Lrrc73, Emg1, Elf3, Lrp1, Gm5114, Cdh1, Fra10ac1, Agl, 1700088E04Rik, Triap1, Mrpl12, 4831440E17Rik, BC029214, Got2, Sumf1, Trim71, 1700018A14Rik, Mims1, Gclc,
Nqo1, Mrpl55, Mcm5, Ostm1, Nr2f6, Klhl2, Rundc3a, Gcc2, Nans, Ppa1, Kcnb1, Slc35e1, Nudt13, Gfod2, Flcn, Mob3c, Tanc1, Rpl11, Gm11346, Aimp2, Ctdp1, Hddc2, Capzb, Cluh, Pxylp1,
Sertad4b, Fkbpl, Soat2, G530011O06Rik, Slc17a9, Kif3a, Sltm
